Organism: Drosophila melanogaster
Source: Gene Ontology annotations
Aspect: biological process
Evidence codes: IBA biological aspect of ancestor; IDA direct assay; IEA electronic annotation; IGI genetic interaction; IMP mutant phenotype

Genes annotated directly (6):
- ens (ensconsin): involved in, IMP PMID:24687279
- Khc (Kinesin heavy chain): involved in, IMP PMID:24687279
- msps (mini spindles): involved in, IEA; IBA
- ringer (ringmaker): involved in, IDA PMID:27422099; IEA; IBA
- Sas-4 (Spindle assembly abnormal 4): involved in, IMP PMID:24687279
- Tbce (Tubulin-binding cofactor E): involved in, IGI with spas PMID:19297412; IMP PMID:19297412

Further genes annotated to more specific terms (29):
- asp (abnormal spindle)
- CG17450 (uncharacterized protein)
- CG3085 (uncharacterized protein)
- CG32819 (uncharacterized protein)
- CG32820 (uncharacterized protein)
- dgt2 (dim gamma-tubulin 2)
- dgt3 (dim gamma-tubulin 3)
- dgt4 (dim gamma-tubulin 4)
- dgt5 (dim gamma-tubulin 5)
- dgt6 (dim gamma-tubulin 6)
- gammaTub23C (gamma-Tubulin at 23C)
- gammaTub37C (gamma-Tubulin at 37C)
- Grip128 (Grip128)
- Grip163 (Grip163)
- Grip71 (Grip71)
- Grip75 (Grip75)
- Grip84 (Gamma-tubulin ring protein 84)
- Grip91 (Gamma-tubulin ring protein 91)
- msd1 (mitotic spindle density 1)
- msd5 (mitotic spindle density 5)
- Mzt1 (Mitotic spindle organizing protein 1)
- nudE (nudE)
- Plp (Pericentrin-like protein)
- polo (polo)
- sub (subito)
- t-Grip128 (testis-specific gamma-tubulin ring protein 128)
- t-Grip84 (testis-specific gamma-tubulin ring protein 84)
- t-Grip91 (testis-specific gamma-tubulin ring protein 91)
- wac (wee Augmin)

GO term: microtubule polymerization
The addition of tubulin heterodimers to one or both ends of a microtubule.
Identifier: GO:0046785
Synonyms: microtubule assembly
Parent terms: is a microtubule polymerization or depolymerization; is a protein polymerization; is a supramolecular fiber organization
Child terms with annotated genes: microtubule nucleation (29)
